# autosomal recessive osteopetrosis 5

Organism: Homo sapiens
Source: Alliance of Genome Resources disease annotations
Evidence codes: IAGP association of genotype and phenotype; IEA electronic annotation

An osteopetrosis characterized by autosomal recessive inheritance that has material basis in mutation in the OSTM1 gene on chromosome 6q21.

Associated genes (1):
- OSTM1 (osteoclastogenesis associated transmembrane protein 1): implicated via orthology, IEA based on Ostm1 (Mmu) | implicated, IAGP

Identifier: DOID:0110939
Synonyms: infantile malignant osteopetrosis 3; OPTB5; OSTM1-RELATED CONDITION
Parent terms: is a autosomal recessive disease; is a osteopetrosis
